# racemase and epimerase activity

Organism: Homo sapiens
Source: miEAA, miRPathDB GO Molecular function mature

microRNAs (1):
- hsa-miR-370-3p
